Organism: Drosophila melanogaster
Source: FlyBase gene groups

Members (3):
- Alg13 (Alg13 UDP-N-acetylglucosaminyltransferase subunit)
- Alg14 (ALG14, UDP-N-acetylglucosaminyltransferase subunit)
- Alg7 (Alg7 dolichyl-phosphate N-acetylglucosaminephosphotransferase)

Gene group: Udp-n-acetylglucosamine transferase complex (UNAGTC)
Identifier: FBgg0002009
